# natural killer cell lectin-like receptor binding

Organism: Homo sapiens
Source: Gene Ontology annotations
Aspect: molecular function
Evidence codes: IBA biological aspect of ancestor; IDA direct assay; IEA electronic annotation; IPI physical interaction

Binding to a lectin-like natural killer cell receptor.

Genes annotated directly (9):
- HLA-E (major histocompatibility complex, class I, E): enables, IPI with KLRD1 PMID:25631937
- MICA (MHC class I polypeptide-related sequence A): enables, IPI with KLRK1 PMID:10426993; IDA PMID:11491531; IEA
- MICB (MHC class I polypeptide-related sequence B): enables, IDA PMID:11491531; IEA
- RAET1E (retinoic acid early transcript 1E): enables, IPI with KLRK1 PMID:15240696; IBA; IEA
- RAET1G (retinoic acid early transcript 1G): enables, IPI with KLRK1 PMID:15240696; IBA
- RAET1L (retinoic acid early transcript 1L): enables, IBA
- ULBP1 (UL16 binding protein 1): enables, IDA PMID:11239445; IBA
- ULBP2 (UL16 binding protein 2): enables, IDA PMID:11239445; IBA
- ULBP3 (UL16 binding protein 3): enables, IDA PMID:11239445; IBA

Identifier: GO:0046703
Synonyms: NK cell lectin-like receptor binding
Parent terms: is a signaling receptor binding
